microRNA set: cilium disassembly (GO:0061523)
Species: Homo sapiens
Database: miEAA, GO Annotations indirect mature

microRNAs (232):
hsa-miR-4438, hsa-miR-3151-5p, hsa-miR-5682, hsa-miR-4668-5p, hsa-miR-143-3p, hsa-miR-449b-5p, hsa-miR-2392, hsa-miR-876-5p, hsa-miR-3689c, hsa-miR-449c-5p, hsa-miR-518d-5p, hsa-miR-149-3p, hsa-miR-6829-3p, hsa-miR-551b-3p, hsa-miR-6828-5p, hsa-miR-6871-3p, hsa-miR-145-5p, hsa-miR-4446-3p, hsa-miR-18a-5p, hsa-miR-518f-5p, hsa-miR-183-5p, hsa-miR-455-3p, hsa-miR-3918, hsa-miR-6721-5p, hsa-miR-5587-3p,
hsa-miR-450b-5p, hsa-miR-7152-5p, hsa-miR-6839-5p, hsa-miR-660-3p, hsa-miR-335-5p, hsa-miR-29b-3p, hsa-miR-6779-5p, hsa-miR-675-5p, hsa-miR-6848-5p, hsa-miR-519a-5p, hsa-miR-4309, hsa-miR-4697-5p, hsa-miR-6734-5p, hsa-miR-1237-5p, hsa-miR-3680-3p, hsa-miR-483-3p, hsa-miR-4763-3p, hsa-miR-1203, hsa-miR-6791-3p, hsa-miR-6799-5p, hsa-miR-885-3p, hsa-miR-3167, hsa-miR-4284, hsa-miR-760, hsa-miR-3912-3p,
hsa-miR-99a-3p, hsa-miR-5699-3p, hsa-miR-103a-3p, hsa-miR-6742-5p, hsa-miR-4774-3p, hsa-miR-507, hsa-miR-941, hsa-miR-7110-5p, hsa-miR-4708-5p, hsa-miR-6736-3p, hsa-miR-6785-5p, hsa-miR-1827, hsa-miR-34b-5p, hsa-miR-6735-5p, hsa-miR-642a-5p, hsa-miR-8052, hsa-miR-24-3p, hsa-miR-4506, hsa-miR-8082, hsa-miR-3119, hsa-miR-6501-3p, hsa-miR-664a-5p, hsa-miR-4632-5p, hsa-miR-557, hsa-miR-1226-5p,
hsa-miR-3198, hsa-miR-6133, hsa-miR-6796-3p, hsa-miR-3180-5p, hsa-miR-4755-3p, hsa-miR-578, hsa-miR-25-3p, hsa-miR-6773-3p, hsa-miR-581, hsa-miR-6127, hsa-miR-6756-3p, hsa-miR-7843-5p, hsa-miR-124-3p, hsa-miR-1289, hsa-miR-4794, hsa-miR-218-5p, hsa-miR-30c-5p, hsa-miR-3127-3p, hsa-miR-6860, hsa-miR-29a-3p, hsa-miR-6796-5p, hsa-miR-520h, hsa-miR-155-5p, hsa-miR-6514-5p, hsa-miR-519b-5p,
hsa-miR-4472, hsa-miR-5706, hsa-miR-6883-5p, hsa-miR-32-5p, hsa-miR-4476, hsa-miR-4477a, hsa-miR-6504-3p, hsa-miR-4421, hsa-miR-486-3p, hsa-miR-16-5p, hsa-miR-6124, hsa-miR-23b-3p, hsa-miR-99b-3p, hsa-miR-4447, hsa-miR-1207-5p, hsa-miR-6779-3p, hsa-miR-339-5p, hsa-miR-6129, hsa-miR-6751-5p, hsa-miR-6875-5p, hsa-miR-3609, hsa-miR-3192-5p, hsa-miR-484, hsa-miR-4782-5p, hsa-miR-6829-5p,
hsa-miR-522-5p, hsa-miR-137-3p, hsa-miR-6752-5p, hsa-miR-363-3p, hsa-miR-196a-5p, hsa-miR-3689a-3p, hsa-miR-6835-5p, hsa-miR-6846-5p, hsa-miR-154-5p, hsa-miR-548m, hsa-miR-6747-3p, hsa-miR-519c-5p, hsa-miR-518e-5p, hsa-miR-6504-5p, hsa-miR-4448, hsa-miR-92a-3p, hsa-miR-449a, hsa-miR-6876-5p, hsa-miR-520g-3p, hsa-miR-4770, hsa-miR-1913, hsa-miR-4720-3p, hsa-miR-6088, hsa-miR-331-3p, hsa-miR-6879-5p,
hsa-miR-5693, hsa-miR-525-5p, hsa-miR-29c-3p, hsa-miR-4777-5p, hsa-miR-6778-3p, hsa-miR-30b-3p, hsa-miR-523-5p, hsa-miR-7106-5p, hsa-miR-6803-5p, hsa-miR-6836-3p, hsa-miR-491-5p, hsa-miR-92b-3p, hsa-miR-129-5p, hsa-miR-4721, hsa-miR-6842-5p, hsa-miR-3158-3p, hsa-miR-5006-5p, hsa-miR-129-1-3p, hsa-miR-125b-5p, hsa-miR-3145-3p, hsa-miR-34c-5p, hsa-miR-324-3p, hsa-miR-520a-5p, hsa-miR-22-3p, hsa-miR-6780a-5p,
hsa-miR-365a-5p, hsa-miR-548ah-5p, hsa-miR-4436b-3p, hsa-miR-1914-5p, hsa-miR-378j, hsa-miR-520c-5p, hsa-miR-3199, hsa-miR-4294, hsa-miR-8057, hsa-miR-3689b-3p, hsa-miR-7151-3p, hsa-miR-2682-5p, hsa-miR-33a-5p, hsa-miR-6748-3p, hsa-miR-1290, hsa-miR-526a-5p, hsa-miR-3064-5p, hsa-miR-4510, hsa-miR-4534, hsa-miR-2278, hsa-miR-367-3p, hsa-miR-6834-5p, hsa-miR-5584-5p, hsa-miR-4274, hsa-miR-6879-3p,
hsa-miR-100-5p, hsa-miR-6132, hsa-miR-518c-5p, hsa-miR-4488, hsa-miR-328-3p, hsa-miR-6130, hsa-miR-33b-5p, hsa-miR-181a-5p, hsa-miR-6882-3p, hsa-miR-6807-5p, hsa-miR-6762-3p, hsa-miR-5702, hsa-miR-8055, hsa-miR-1273h-5p, hsa-miR-8076, hsa-miR-3126-5p, hsa-miR-3127-5p, hsa-miR-6822-3p, hsa-miR-149-5p, hsa-let-7b-5p, hsa-miR-34a-5p, hsa-miR-365b-5p, hsa-miR-4326, hsa-miR-193a-3p, hsa-miR-3611,
hsa-miR-3140-3p, hsa-miR-6836-5p, hsa-miR-6727-3p, hsa-miR-4722-3p, hsa-miR-4728-5p, hsa-miR-3152-5p, hsa-miR-3616-3p
